aganglionic
Homo sapiens, Harmonizome dataset GeneRIF Biological Term Annotations

Set type: biological term
Association: gene-biological term associations from literature-supported statements describing functions of genes
Measurement: association by literature curation

Genes (8):
GAP43 SEMA3A RET LAMA5 KCNN3 HAND2 CXCR4 LAMA1
